Organism: Homo sapiens
Source: ChEA3 tissue library, innate immunity
Content: genes co-expressed with the factor in samples of this tissue

Co-expressed genes (300):
ADGRF2P BP-2171C21.2 RP1-43O17.2 MTCO3P4 MUCL3 R3HDM2P1 LRRC53 CTD-2014N11.3 CDC27P3 AC073143.1 U66059.29 RP11-683L23.6 RP11-578F21.4 ATXN3 TSPY8 MTND5P29 FAM90A11 HMGB1P47 SLC22A8 RBMX2P5 METTL21A SLC38A11 NAP1L6P AC005588.2 AC078974.2
RP11-439M15.1 OR7E83P USP17L11 OR4K5 OR2T7 SSX6P ATP6V0A4 HHLA1 BTBD9 CMB9-22P13.1 SLC35G3 KCNJ6 WTIP PIEZO1P2 SLC35G5 KRT13 CTC-559E9.12 HLA-V UBE2U AC074141.3 POU2AF1 RP11-88L20.1 ERVW-2 FOXI2 SCGB3A2
KRT82 AC009299.4 ANXA8L1 CST12P AC008914.1 MTCO3P31 AGBL4 SPATA31A1 HOXB13 REXO1L1P PDE10A CALML3 RP1-8B22.2 AC144838.3 MROH7 SCRG1 KDELR1 CNKSR3 AGGF1P9 SERPINA13P GS1-388B5.4 GOLGA6L22 MTND1P22 MAB21L3 RP11-1223D19.1
HNRNPA1P54 MYLK3 SAG AC073065.3 SMAD2 RP11-19P22.2 DAZ4 BPHL WFDC1 KCNH5 AC093166.3 CT45A8 CLDN4 KB-1592A4.16 AC026369.1 PCDHB1 RP11-93O17.2 TSPY14P ZIK1P1 ARL2BPP7 SPTLC3 MARVELD3 MTND5P6 HTR1B SRRM4
RP11-484L7.1 RIC8B RP11-375N15.1 LRRK1 CRPPA SCN2B RP11-536C10.14 OR4A2P RPS15AP34 TCEA1P1 FRG2LP MUC2 CA5A SELENOV PGM5P2 DNAJA1P1 OR2W4P RPS6KA5 KRT26 RP11-226P1.1 CTD-2230M5.1 GS1-164F24.1 FGF13 NAV3 CYCTP
SPAG11A AC010154.2 CHST12 RP11-164N20.2 UNC93A CT45A2 TRIM51HP FAM107A MC2R OR7E24 TMPRSS4 KLF8P1 OR9Q1 AGO2 MECOM NEK5 FAM181B ZNF442 PLA2R1 FAM241A RP11-111M22.2 MCF2L2 GEMIN6 SNRPGP7 TMEM144
SLC29A4P2 MTND2P30 RP11-321E2.12 SLC4A5 TSPY10 KLK2 PIPSL RP11-588D3.1 RP11-401F2.2 RP11-255M6.1 CFAP92 MTRFR MTND1P29 LRCH3 SPINK9 FAM221A RPL21P123 LRRC34P1 RP11-698E18.1 PPIAL4G RPL21P50 RP11-368M16.7 GNRHR2 RP11-485B17.9 CHRNB3
ZNF280B FLRT2 MARK2P5 RP11-629F19.1 CTD-2526A2.6 AF277315.19 RP11-451G4.2 OR4K12P OR51L1 RBMY2OP RP11-341A22.1 OPHN1 AC009237.4 RP11-626K17.5 FAM186A GABRP SPP2 RP11-480G7.3 RP11-567B20.2 FRK ROPN1 ZNF26 TRIM77 NOPCHAP1 NXPE1
DNAH2 WDR93 GSTO2 OR52J3 RP11-521F1.1 KSR2 MTATP6P18 CPEB1 FEZF1 ANKRD30A DEFB106B SCML2P1 CGB2 TMEM45A VN2R3P OR51A3P RP3-525L6.2 AL591704.9 CTD-3073N11.5 RP11-180I4.1 RP11-304C16.2 UMOD CCK RAET1E FSIP2
CCDC122 CTD-2005D20.1 GPATCH11P1 OR7E116P OR4N2 RP11-170L3.6 SULT1B1 SLC22A7 MTND6P7 ZBTB8B RP11-379I19.2 RP11-1217F2.21 RP11-96K14.1 XKRYP6 CFAP69 AC156455.2 NTSR2 RP11-567O18.1 RP11-932O9.3 AGBL1 OR14I1 NRN1 PROP1 ZNF829 MYO15A
MRPL45P1 NEDD4 OTOR RP11-355K23B.1 AC133551.1 TP53TG3F CYP3A5 MIPOL1 DCD AC005033.6 GALR1 OR7E46P GCNT3 RP11-814E24.1 OR10K1 MTND6P11 OR56A7P TOGARAM2 SHISA6 TMTC3 ADAM32 SLC9B1P2 MRPS23 TNR RP11-229P13.2
OFD1P9Y C2CD3 POU5F1P7 MOB1AP1 AC136612.1 SEPTIN10P1 LCN15 MED15P6 FTLP13 RP11-652G5.1 CRISP1 RP11-304C16.3 AADACL4 NAALADL2 AP000403.3 RBMY2QP RP11-1217F2.9 RP11-468N14.4 OR5H1 RP11-315O8.1 HMGCS2 OR4F15 RBMY2KP AC138472.4 OR51A9P

Transcription factor: TBX5 (T-box transcription factor 5)
